LN382
Homo sapiens, Harmonizome dataset CCLE Cell Line Gene Expression Profiles

Human glioblastoma cell line. (BRENDA Tissue and Enzyme Source Ontology, BTO_0004459)

Set type: cell line
Association: gene-cell line associations by differential expression of gene across cell lines
Measurement: gene expression by microarray

High expression (405):
C8orf74, GJD3, ZC3HAV1, BAZ1B, FOXF2, CCDC102B, CRCP, LAMB1, KMT2E, SAR1A, PTN, RAMP3, CROT, KLRF1, TMEM165, FRMD1, SPACA7, EXOC3L1, SLC12A7, EMILIN1, PGLYRP1, CXCR1, GPR62, POFUT2, ABCB8,
PLK5, MTNR1B, OASL, SLC35D1, APOL3, STX1B, OXER1, GALR3, COL6A3, GRB10, PCOLCE, TP53TG1, SLC5A8, CHIC2, CHIT1, POM121L12, OMP, RP9P, ZC3H7B, FFAR1, ACVRL1, PCDH18, SSTR3, COL20A1, PDGFD,
BMP5, TP53I11, SH2D6, URGCP, FGF10, GPR20, RGR, MMP27, EID1, CLOCK, NEO1, CLEC2B, NEUROG1, FIBIN, SLC12A9, HGF, C1R, XAF1, DAO, NLGN2, FOXF1, TMEM119, ARF5, TMEM60, MARVELD1,
IRF1, KPNB1, NXNL1, LOC171391, MLN, LINGO3, COL7A1, FAM20C, PEX5L-AS2, CCNP, BTN2A1, POLN, CARD16, ARSA, CABP4, ANGPT4, OR7C2, DIPK2B, HTR2A, CDC25B, TRIM56, PPP1R3F, NPAP1, CASP1, HK3,
CYP2A7, CC2D1B, PSMB9, MGC34800, CCDC14, IL7, OR5L2, MAFG-AS1, LOC100506713, MAP7D1, MASP1, DERL2, BTN3A3, MEPE, DSCR10, AP5Z1, GLRA2, CTRB2, IFI44, HLA-G, IFI27L2, MGAT5B, BMP10, THRA, LOC339807,
ALKBH4, AHRR, TSPO, LSMEM2, PRR16, SLC6A7, GBP4, LOC100286922, IGHV1-46, PLPP1, LINC02907, COL16A1, VAMP5, HDAC10, RNF216, CENPQ, COXFA4, EPHB4, TNS3, BTN3A2, LOC100506557, STPG4, CIMAP1D, TM2D3, C22orf23,
NHLRC4, IRGC, TMEM255B, TBC1D21, NR2F1, GRIA4, SLC38A12, NEUROG3, SCRN1, POLR2J, ASMTL-AS1, LAMTOR4, MYH13, HIBADH, PNMA8B, SAMD11, MFSD11, RASGEF1C, IGHV3-7, USF1, UCMA, BCL6B, FADS2, SPACA4, C3orf36,
PRR35, DPT, PLEKHN1, TNFRSF11B, CCN4, ITGA8, IFIT3, SALL1, SPATA45, MIRLET7BHG, CASKIN2, SHBG, AQP8, CD40LG, LOC155060, ITGAE, C22orf31, SLC38A6, PNMA3, CCKAR, NDOR1, ESPNL, LBP, PTGFR, KRT78,
CIROZ, KRTAP5-9, GAS2L2, TBXAS1, GNA12, ZBTB4, CIMAP1A, ZBTB12, LRRC43, MAPK7, LOC100133461, SGSH, C1QTNF2, TMEM158, LINC01599, TMEM59L, DMRTA2, MEG3, PLPPR2, VWA5B1, FBXL19-AS1, SCP2, PLAAT4, TNS2, EPN2,
LYZL6, GNAT1, S100A3, CCDC60, HR, CXCL12, COPS8, YWHAH-AS1, BPGM, NUDT18, RHBDD3, COLEC12, SEPTIN4, TRIM40, PSPN, TMUB1, CNPY4, LOC100506371, HCRTR2, MYH9, GBP1P1, TTLL9, LTK, AGRP, DCHS1,
CAPZA2, PNPLA5, KIR2DL4, SLC6A17, SLC25A35, LOC100506457, SLC26A1, PARP10, SRP14, SPACDR, B2M, IDI2, CEP164, SDF2, C2CD4B, SNPH, ATP6V1F, SLC14A1, ATP6V0D2, NACAD, CHRNG, CAMKK1, TSSK3, SYCN, PLB1,
LOC100128653, SMC1B, ITIH1, STARD3NL, TMEM248, SCN3A, LIMK1, ARRDC3, FAT4, KRTAP10-11, CYP26B1, TBC1D26, MYL11, LAMB4, BPIFA3, CTDNEP1, LOC100506175, LRRC3, UNC5C, KIAA1614, C10orf53, AOPEP, RSAD2, ZNF843, KCNH3,
ARR3, IL36A, TEX44, FLJ40288, DKFZp434L192, LY6G6F, GNB2, PLVAP, IL7R, CSPG4, ACTL7A, DEFB124, TAS2R1, PAX5, OR52D1, NPTX1, GAL3ST2, SHISA4, LRRC45, APOL2, TMEM140, GLI1, CPED1, MRGPRG-AS1, ACER1,
LOC340074, METTL23, TTC23, SCRT1, F3, PKIG, PDLIM2, GABRQ, RALA, FUT5, CD300LB, GDF2, FATE1, DNAJC17, GABRR2, LRRC27, SAMD9L, TCN2, FZD4, ATP13A5, IFIT2, MMP19, LIM2, ANGPTL2, CACNB1,
TRPC3, GNAI1, ABHD16A, GUCD1, ZNF385D, CD44, RTP4, AVPR1B, USH1G, FLT3LG, BTN3A1, REG1B, KCTD17, CUL9, PRDM11, ANKIB1, CCDC137, ADRB3, DUSP10, SEMA3A, DYNLL1, EPO, PGC, WFDC12, CHRNE,
STAC2, C1QB, FAM170A, ADAMTS13, ZSCAN10, LRRC15, CYP2W1, INSRR, MIDN, SPTBN5, HOXB1, CHRNA4, IQSEC2, C1RL, BDNF, MAP3K10, GPR78, CHIA, DRC5, BRI3, LYPD1, WFDC8, CTSS, PODNL1, DLEC1,
FGF8, DRD4, PRDM12, ENDOV, SCPEP1

Low expression (263):
RNF149, HNRNPA0, MACIR, SOX30, NAALAD2, PGM2, LOC100507462, DCAF16, TMEM31, SVIL, GORASP2, AAAS, UTP25, KATNB1, VAC14, IL17RD, NOL10, MAEA, UBIAD1, PAQR9, USP5, LINC00301, MCF2L2, EGFL6, SRFBP1,
PMF1, REPS1, REL, LOC286177, C4orf54, TSPYL5, TMEM33, CREB3L4, COP1, RNF2, FABP1, ST20-AS1, DARS2, MGAM, SPOCK3, IST1, ENOSF1, AP1S3, LOC400620, CNOT1, GART, L1TD1, SCAI, UBE2K, LATS1,
PIGC, SWT1, KMT5B, ATE1, NEMP2, PLEKHM3, MYOZ2, KCNG3, CMTM8, PLS1, TSEN15, STRN4, SLC25A18, PPM1A, RPS27A, USP26, CYP19A1, AHCTF1, EHHADH, ZNF485, GATD1, TUFM, CFHR5, LCMT1, TRMT2B,
NFXL1, MAF1, HTN3, DPH7, LRRC72, USP34, L3MBTL4, AMN1, TAC1, PCDH8, PLCL1, RMI2, ERI3, RBM12, TSC2, TFB2M, CCDC71L, MYO1B, ZNF146, GJB2, CACYBP, PTPN11, ZNF706, HSPA9, TRMT1,
DEPDC4, PMAIP1, DEDD2, OGN, GFUS, TMEM185B, CCK, ERMN, MIR4453HG, BRWD1, PCGF1, TERF2, RNF32, GUF1, SLC39A8, CFAP20, SRSF8, PANK3, ZNF768, ORC4, DICER1, MARCHF1, UQCC6, SYNPR, ARHGEF5,
URI1, PYHIN1, ADARB1, CIZ1, MATR3, TEX15, TMEM156, EXOSC10, SLU7, FLG, GFM2, RNF207, GREM1, TBC1D14, TIPARP-AS1, NCOA2, HNRNPU, STX18, ATP5ME, TOX3, NFX1, PDE11A, EPYC, SNCAIP, RPL22,
GCFC2, MNX1, STX5, TRIM28, DHX15, TMEM182, METTL13, CNOT3, WBP2NL, CCDC124, MBD6, PIK3CB, RPL14, LOC400654, UBXN7, DBNDD1, ARB2A, LCOR, LOC389906, SLC7A1, UBE2D2, USP53, STAG3, TMEM68, UNC93B1,
CDC42SE2, TIMCC, CNOT6L, ODR4, LRRTM4, PHB2, USP7, LINC01023, H2AC15, CFAP69, FAM117A, ZNF552, USP54, SPICE1, HELB, SYCP2, KCNJ13, POF1B, DNAJC24, ZDHHC21, FLJ13224, ZNF33B, SRSF5, PDCD2, PAPOLG,
TSPOAP1, PDC, ZBTB10, LOC100505782, SMIM11, RALGPS2, ZNF664, TRIR, CDV3, AADACL2, MOCS3, PLK1, N4BP2, SNRPA, ANP32A-IT1, NKAIN2, NAA30, CNBP, ARHGEF26-AS1, GCM2, IFT70A, DEUP1, GASK1A, DAAM1, PTER,
RCL1, CATSPERE, HNRNPC, COG7, VPS33A, ZBED11, RPTN, NOP14, NIPSNAP3A, SPATA18, NACA, MRPL41, TBC1D15, TMEM232, ZCCHC4, CD200R1, NR2C1, QTMAN, LOC401068, JPT2, GATAD2B, CEP120, RMP64, MAP3K7, YWHAE,
PARD6A, CNOT2, DCTPP1, N4BP2L2, PRCC, CD46, MIPOL1, RAB3IP, WBP11, BLOC1S1, SULT1C4, SIAH2, CFAP47
